# negative regulation of VCP-NPL4-UFD1 AAA ATPase complex assembly

Organism: Canis lupus familiaris
Source: Gene Ontology annotations
Aspect: biological process
Evidence codes: IBA biological aspect of ancestor; IEA electronic annotation

Any process that stops, prevents or reduces the frequency, rate or extent of VCP-NPL4-UFD1 AAA ATPase complex assembly.

Genes annotated directly (1):
- SVIP (small VCP interacting protein): involved in, IBA; IEA

Identifier: GO:1904240
Synonyms: down regulation of p97-Ufd1-Npl4 complex assembly; down regulation of p97-Ufd1-Npl4 complex formation; down regulation of VCP-NPL4-UFD1 AAA ATPase complex assembly; down regulation of VCP-NPL4-UFD1 AAA ATPase complex formation; down-regulation of p97-Ufd1-Npl4 complex assembly; down-regulation of p97-Ufd1-Npl4 complex formation
Parent terms: is a negative regulation of protein-containing complex assembly; is a regulation of VCP-NPL4-UFD1 AAA ATPase complex assembly
Regulates: negatively regulates VCP-NPL4-UFD1 AAA ATPase complex assembly
